Meckel syndrome 8
Danio rerio, Alliance of Genome Resources disease annotations

A Meckel syndrome that has material basis in an autosomal recessive mutation of the TCTN2 gene on chromosome 12q24.31.

Identifier: DOID:0070122
Synonyms: Meckel-Gruber syndrome, type 8; Meckel syndrome type 8; MKS8
Parent terms: is a Meckel syndrome
Evidence codes: IEA electronic annotation

Associated genes (1):
- tctn2 (tectonic family member 2): implicated via orthology, IEA based on TCTN2 (Hsa)
